Organism: Mus musculus
Source: MSigDB 2026.2.Mm, Mammalian Phenotype Ontology

Members (8):
- Atp4a (ATPase, H+/K+ exchanging, gastric, alpha polypeptide)
- Ezr (ezrin)
- Slc9a4 (solute carrier family 9 (sodium/hydrogen exchanger), member 4)
- Trim50 (tripartite motif-containing 50)
- Slc4a2 (solute carrier family 4 (anion exchanger), member 2)
- Kcne2 (potassium voltage-gated channel, Isk-related subfamily, gene 2)
- Slc9a2 (solute carrier family 9 (sodium/hydrogen exchanger), member 2)
- Kcnq1 (potassium voltage-gated channel, subfamily Q, member 1)

Gene set: MP_HYPOCHLORHYDRIA
reduced hydrochloric acid content of the gastric secretions
Exact source: MP:0008001
